Organism: Homo sapiens
Source: Probes & Drugs

Targets (31):
- MAPT (microtubule associated protein tau): biochemical pActivity 4.85
- ADORA3 (adenosine A3 receptor): cellular pActivity 4.96
- CYSLTR1 (cysteinyl leukotriene receptor 1): cellular pActivity 5.11
- CYP3A4 (cytochrome P450 family 3 subfamily A member 4): biochemical pActivity 5.25
- TSHR (thyroid stimulating hormone receptor): biochemical pActivity 4.7
- CHRM1 (cholinergic receptor muscarinic 1): biochemical pActivity 5.35
- ADORA2A (adenosine A2a receptor): cellular pActivity 4.56
- PGR (progesterone receptor): biochemical pActivity 4.96
- NFKB1 (nuclear factor kappa B subunit 1): biochemical pActivity 4.9
- HSD17B10 (hydroxysteroid 17-beta dehydrogenase 10): biochemical pActivity 4.6
- ADRB3 (adrenoceptor beta 3): cellular pActivity 4.72
- CYP2D6 (cytochrome P450 family 2 subfamily D member 6 (gene/pseudogene)): biochemical pActivity 7.5
- OPRD1 (opioid receptor delta 1): cellular pActivity 5.72
- CYP2C9 (cytochrome P450 family 2 subfamily C member 9): biochemical pActivity 4.5; cellular pActivity 5.4
- SLC6A3 (solute carrier family 6 member 3): cellular pActivity 4.92
- FTL (ferritin light chain): biochemical pActivity 4.85
- ADORA1 (adenosine A1 receptor): cellular pActivity 4.94
- LMNA (lamin A/C): biochemical pActivity 5.25
- EGFR (epidermal growth factor receptor): cellular pActivity 4.96
- MEN1 (menin 1): biochemical pActivity 4.4
- GMNN (geminin DNA replication inhibitor): biochemical pActivity 5.0
- PPARG (peroxisome proliferator activated receptor gamma): agonist; biochemical pActivity 8.8; cellular pActivity 8.04
- PPARA (peroxisome proliferator activated receptor alpha): biochemical pActivity 4.26
- SLC6A2 (solute carrier family 6 member 2): cellular pActivity 4.39
- TBXAS1 (thromboxane A synthase 1): cellular pActivity 5.53
- TACR2 (tachykinin receptor 2): cellular pActivity 5.08
- CYP2C19 (cytochrome P450 family 2 subfamily C member 19): biochemical pActivity 5.4
- ADRA2B (adrenoceptor alpha 2B): cellular pActivity 4.87
- HIF1A (hypoxia inducible factor 1 subunit alpha): biochemical pActivity 5.7
- BLM (BLM RecQ like helicase): biochemical pActivity 6.35
- KMT2A (lysine methyltransferase 2A): biochemical pActivity 4.4

Compound: GW1929
